PBX1 (PBX homeobox 1)
Homo sapiens, ChEA3 tissue library, pancreas

Content: genes co-expressed with the factor in samples of this tissue

Co-expressed genes (300):
CTNND2, AJAP1, RAB11FIP4, RP11-344E13.1, PLEKHM3, GABRA4, NRXN3, CUX2, SMIM10L2A, ZNF804B, NLGN4X, SMIM10L2B, PCDHA10, BMF, PCDHGB4, KCND2, TNFRSF19, SEMA6A, GYG2, HUNK, SFRP5, KDM6A, ADCY8, COBL, ARHGAP36,
LARGE1, FSTL1, HCN4, GABRA2, ACSM3, PTPRD, SHROOM2, TSPYL3, SALL2, RP11-468N14.6, CDH1, PHOX2A, IL1RAP, TMCC1, MAGI1, LNX2, COL4A5, NEO1, IGDCC3, SBK1, LYPD6, EMID1, SCUBE3, WASF3, LRRC7,
CAMK2D, ADGRL2, TCAF1, PPP2R3A, ATXN7L3B, LRRN1, FARP1, ANK3, ZNF618, CCDC8, PCDHB2, CLSTN2, NREP, MOB3B, APPL2, KCTD16, SOX11, RHOU, ARL10, SPSB4, SSBP3, SLC44A3, PRDM16, MSI2, RP11-350D17.3,
GATA6, WNT2B, GABRB1, ELAPOR2, MEIS1, PTPRG, ANOS1, CASK, FAM231B, MAML3, ZSCAN2, SPMIP5, ACSS3, PURG, CADM4, GTF2IP4, CDKL5, MARCKS, DCC, TSPAN6, CASTOR3P, SERPINA11, CLDN6, PDE3A, SRD5A2,
SLC19A3, PKNOX2, SDK2, CFAP91, MYCN, TBX10, SLC2A14, BCL9, OLFML3, VANGL2, CFAP221, SINHCAF, RASSF9, TENM4, SOX6, STOML3, MFAP2, EPHB1, AC104131.1, RBFOX2, GALNT1, NEDD4L, FBXL7, CCDC60, GALNT16,
ITM2C, GDF11, GLB1, TBL1X, MRS2, DPY19L3, AMOT, CRACD, USP46, IGSF3, MYH10, SERPING1, GPC6, ALPK3, GPC2, ERP27, AASS, MRTFB, KIAA1958, EFNB3, ZNF445, ADAMTS7, DNAJC10, FILIP1L, LHFPL1,
NWD2, CNTNAP2, CTNNB1, CPT1C, TRO, HEPH, MOXD1, ZNF542P, COL4A6, KDM5B, LYPD6B, FNBP1L, SETBP1, DPP3P2, SLC30A10, HTR1E, EVC2, DCHS2, LRRN2, ADCY2, FRAS1, LRCH2, AFDN, GLIS3, WDR86,
CERS4, FREM2, GSTM2, ADAMTS16, HACD3, CLCNKB, B3GALT1, CECR2, GAB1, RP13-644M16.1, MEX3A, ARID3A, GGTLC1, CD24, PDE1C, C19orf84, RARB, RAPGEF2, ACVR2B, SATB1, PTPN5, ZNF532, LNX1, PCDHA4, PPP6R2P1,
QPRT, KANK1, RAB11FIP1, C1orf198, SALL1, PLD1, LAMA1, DSC2, ATP10B, DPP10, PDE11A, SULT1C4, CLN8, CTPS2, CXXC4, PHC1, NRAP, SORT1, AP000438.4, MANBA, OR6T1, GREB1, TYRO3, SLC4A4, MYO18B,
ARHGAP28, MPDZ, UNC13B, ROBO1, ZNF423, AC060834.2, DSP, EXTL3, LYPD1, RAB5B, ZNF677, ZNF649, JPH3, CDO1, ZC4H2, AUTS2, RP11-382A20.3, NAALADL2, TNKS, MYO16, BCL7A, FAM131B, ARMH4, CTD-2005D20.1, OR7L1P,
HIC2, VGLL4, OR10G7, ZDBF2, TMEM47, UGT3A1, ACVR1B, BICC1, USP6NL, FTH1P15, FGFR2, SV2B, ADGRL3, PAPSS1, PXYLP1, PARD3B, AGPAT4, TMPRSS13, ACTN3, PRICKLE2, ARID3B, OR8S1, RPS20P21, BMPR1A, MSI1,
ALAD, HPSE2, NTRK2, GTF2IP1, SEC31A, TEAD2, TECPR2, DPEP3, MFSD6L, TDRP, TMTC1, KALRN, MAPK4, SACK1F, NLRP2, CSMD1, ARNT2, VGLL3, PROX1, HS6ST2, C16orf96, SSC4D, GLUL, MYORG, ZNF3
